# SCRT1 (scratch family transcriptional repressor 1) (part 1 of 3)

Organism: Homo sapiens
Source: GTRD 20.06
Method: at least one ChIP-seq meta-cluster of the factor in the promoter, -1000 to +100 bp from the transcription start site

Bound genes (7347):
A2ML1 AAAS AACS AADAT AAK1 AAR2 AARS1 AASDHPPT ABCA1 ABCA11P ABCA17P ABCA4 ABCA6 ABCA7 ABCB1 ABCB10 ABCB6 ABCB9 ABCC12 ABCC13 ABCC3 ABCC4 ABCD4 ABCE1 ABCG1
ABCG4 ABHD12B ABHD13 ABHD14A ABHD14A-ACY1 ABHD14B ABHD15 ABHD16A ABHD17A ABHD17B ABHD17C ABHD18 ABHD2 ABHD3 ABHD8 ABL2 ABLIM2 ABLIM3 ABR ABRACL ABTB3 AC002128.1 AC002347.2 AC002472.1 AC003084.1
AC003991.1 AC004233.3 AC004241.2 AC004241.3 AC004471.1 AC004494.1 AC004522.3 AC004528.1 AC004825.2 AC004839.2 AC004917.1 AC005005.3 AC005005.4 AC005180.1 AC005280.1 AC005306.1 AC005332.4 AC005332.5 AC005394.1 AC005540.1 AC005606.2 AC005703.2 AC005722.4 AC005736.2 AC005753.1
AC005786.2 AC005828.3 AC005828.4 AC005899.5 AC005912.2 AC006148.1 AC006213.2 AC006270.1 AC006538.3 AC006547.2 AC007014.1 AC007250.1 AC007285.2 AC007308.1 AC007405.2 AC007493.2 AC007496.1 AC007620.3 AC007656.1 AC007881.3 AC007922.3 AC008443.4 AC008555.3 AC008572.1 AC008663.1
AC008738.1 AC008738.2 AC008738.6 AC008742.1 AC008760.2 AC008764.5 AC008897.3 AC008982.2 AC009041.3 AC009065.1 AC009088.2 AC009097.2 AC009097.4 AC009118.2 AC009145.3 AC009152.1 AC009303.3 AC009309.1 AC010261.1 AC010271.2 AC010319.5 AC010320.1 AC010325.2 AC010327.5 AC010335.1
AC010336.3 AC010680.1 AC010907.2 AC011257.1 AC011363.1 AC011445.2 AC011466.1 AC011491.3 AC011495.3 AC011511.3 AC011595.2 AC011676.1 AC011731.1 AC012150.1 AC012254.3 AC012321.1 AC012506.1 AC012510.1 AC013436.1 AC015802.5 AC015813.1 AC015912.3 AC015967.1 AC016405.2 AC016556.1
AC016597.2 AC016700.3 AC016831.6 AC016876.3 AC017006.1 AC018521.2 AC018558.3 AC018761.1 AC019080.5 AC019103.1 AC019130.1 AC019131.1 AC019257.2 AC020558.1 AC020611.2 AC020658.2 AC020661.4 AC020910.5 AC020922.3 AC020978.4 AC021188.1 AC021549.1 AC022031.1 AC022098.4 AC022113.1
AC022164.1 AC022182.1 AC022201.2 AC022306.3 AC022431.1 AC022613.2 AC022784.3 AC023034.2 AC023347.1 AC023790.2 AC023825.2 AC024267.3 AC024267.6 AC024559.1 AC024610.2 AC024884.2 AC024909.1 AC025257.1 AC025539.1 AC026458.2 AC026770.1 AC027117.1 AC027277.2 AC027290.1 AC027514.1
AC027575.2 AC027601.4 AC027682.3 AC034102.6 AC034187.1 AC036101.1 AC037459.2 AC039056.1 AC044849.1 AC051619.7 AC055764.2 AC064801.1 AC068205.1 AC068205.2 AC068389.3 AC069079.1 AC069185.1 AC069213.1 AC069234.2 AC069366.2 AC073487.1 AC073842.1 AC073896.4 AC073964.1 AC078795.3
AC078820.1 AC078883.2 AC078929.1 AC079305.1 AC079362.1 AC079466.2 AC080013.5 AC083801.2 AC084024.3 AC084211.1 AC084781.1 AC087164.1 AC087190.2 AC087273.1 AC087280.2 AC087392.3 AC087439.2 AC087477.4 AC087623.3 AC089984.1 AC089999.1 AC090049.1 AC090115.1 AC090415.2 AC090630.1
AC090774.2 AC090826.2 AC091965.1 AC092368.3 AC092422.1 AC092567.1 AC092611.3 AC092747.4 AC092807.3 AC092941.2 AC093152.1 AC093297.2 AC093423.2 AC093424.1 AC093642.1 AC093725.2 AC093726.1 AC093732.1 AC093799.1 AC096536.2 AC097381.3 AC097639.1 AC099811.1 AC099811.4 AC099811.5
AC100810.3 AC100835.1 AC103703.1 AC104036.1 AC104170.2 AC104187.1 AC104564.4 AC104758.4 AC104793.1 AC104984.1 AC104985.1 AC105275.2 AC105429.1 AC106782.5 AC106799.1 AC106820.4 AC107398.2 AC108058.1 AC108134.2 AC108482.1 AC109462.1 AC110716.1 AC110792.2 AC112907.3 AC114271.1
AC114803.1 AC114956.1 AC115102.1 AC116158.2 AC118553.1 AC118754.2 AC119677.1 AC121761.2 AC124067.1 AC124276.1 AC124301.1 AC125421.2 AC125494.1 AC127002.2 AC127024.2 AC127024.3 AC130456.4 AC130456.5 AC130650.1 AC130895.1 AC131009.3 AC131159.1 AC131159.2 AC131235.3 AC131254.2
AC131274.1 AC132192.1 AC134508.1 AC135048.3 AC135050.5 AC137590.2 AC137630.4 AC138207.4 AC139149.1 AC139493.2 AC140118.1 AC142472.1 AC145207.2 AC148477.2 AC233976.1 AC233992.1 AC243830.3 AC243960.1 AC243965.2 AC244197.2 AC244517.4 AC245140.1 AC245140.2 AC253536.3 AC254629.1
ACAA2 ACACA ACACB ACAD10 ACAD11 ACAD9 ACADL ACADSB ACADVL ACAP3 ACAT1 ACBD3 ACE ACHE ACIN1 ACLY ACOT6 ACOT7 ACOT8 ACOX1 ACOX3 ACP3 ACSBG2 ACSF3 ACSL1
ACSL4 ACSL5 ACSL6 ACSM6 ACSS2 ACSS3 ACTG1 ACTG1P25 ACTL6A ACTMAP ACTN2 ACTN4 ACTR1A ACTR3B ACTR3C ACVR1 ACVR2B ACYP1 AD000671.3 ADAD2 ADAM15 ADAM19 ADAM19-AS1 ADAM9 ADAMTS10
ADAMTS17 ADAMTS19 ADAMTS3 ADAMTS5 ADAMTS6 ADAMTS7P4 ADAMTSL1 ADAMTSL3 ADAP2 ADARB1 ADARB2 ADCK1 ADCK5 ADCY5 ADCY6 ADCY7 ADCY9 ADD2 ADD3 ADGRA1 ADGRA3 ADGRB2 ADGRB3 ADGRF1 ADGRG6
ADGRL1-AS1 ADGRV1 ADH5 ADIPOR1 ADIRF ADK ADNP ADORA2A ADORA2B ADPGK ADRA1A ADRB3 ADSL AEBP1 AF001550.1 AFAP1 AFAP1L1 AFDN AFF1 AFF3 AFG2B AFTPH AGAP2 AGAP3 AGFG1
AGGF1 AGK AGK-DT AGL AGO3 AGPAT4 AGR2 AGRN AGTR1 AGTRAP AGXT AHCY AHCYL2 AHI1 AHI1-DT AHNAK AHNAK2 AHSA1 AIF1L AIFM1 AIFM1P1 AIG1 AIMP2 AK4 AK5
AK6 AK7 AK9 AKAP1 AKAP12 AKAP13 AKAP19 AKAP7 AKAP8L AKIRIN2 AKR1A1 AKR1E2 AKT2 AKT3 AKTIP AL020996.1 AL023653.1 AL024474.2 AL031665.2 AL031668.1 AL031674.1 AL035415.1 AL035425.2 AL035701.1 AL049612.1
AL049648.1 AL049651.2 AL049780.1 AL080276.2 AL109811.4 AL118558.3 AL121672.1 AL121839.2 AL121901.1 AL133243.1 AL133245.1 AL133304.2 AL133346.1 AL133481.1 AL136099.1 AL136369.2 AL137127.1 AL137246.2 AL137779.1 AL139081.1 AL139120.1 AL139286.2 AL139383.1 AL139807.1 AL157392.3
AL157786.1 AL157904.1 AL157944.1 AL158055.1 AL158211.4 AL158801.3 AL161421.1 AL161772.1 AL161937.1 AL162595.2 AL163953.1 AL163973.3 AL163974.1 AL353052.2 AL353600.1 AL353708.1 AL353708.3 AL353801.1 AL353801.3 AL354836.1 AL355095.1 AL355314.1 AL355472.3 AL355802.3 AL356309.2
AL356441.1 AL356481.3 AL357127.1 AL358876.2 AL359095.1 AL359317.1 AL359878.1 AL359921.2 AL360093.1 AL365295.1 AL365436.2 AL390816.2 AL390866.1 AL390961.1 AL391069.3 AL391422.2 AL392046.1 AL392172.1 AL445490.1 AL445493.2 AL450306.1 AL450344.3 AL512288.1 AL512604.3 AL512791.1
AL513542.1 AL590483.2 AL591212.1 AL592301.1 AL592435.2 AL596247.1 AL645608.1 AL645924.1 AL662791.1 AL683807.2 AL691459.1 AL691482.3 AL731568.1 AL732292.2 AL844908.1 ALAS2 ALCAM ALDH1A2 ALDH1A3-AS1 ALDH1L1 ALDH1L1-AS1 ALDH1L1-AS2 ALDH8A1 ALDOA ALDOC
ALG3 ALG9 ALK ALKBH2 ALOXE3 ALPK1 ALPK2 AMBRA1 AMDHD1 AMDHD2 AMER2 AMH AMOT AMPD2 AMPH AMY2B ANAPC10 ANAPC11 ANAPC2 ANAPC4 ANAPC7 ANGEL1 ANGEL2 ANK1 ANK3
ANKDD1B ANKFN1 ANKFY1 ANKHD1 ANKHD1-DT ANKHD1-EIF4EBP3 ANKLE2 ANKMY1 ANKRA2 ANKRD1 ANKRD11 ANKRD11-DT ANKRD12 ANKRD13B ANKRD24 ANKRD28 ANKRD31 ANKRD35 ANKRD36 ANKRD52 ANKRD54 ANKRD55-AS1 ANKRD6 ANKRD65 ANKS1B
ANKS3 ANKZF1 ANO10 ANO2 ANO7 ANO8 ANO9 ANTKMT ANTXR2 ANXA10 ANXA2 ANXA2R ANXA2R-AS1 ANXA4 ANXA9 AOC1 AOC2 AOPEP AOX2P AP000347.2 AP000842.1 AP000894.4 AP001020.1 AP001363.2 AP001453.1
AP001458.1 AP001527.1 AP001625.1 AP001626.1 AP001972.4 AP002340.1 AP002433.1 AP002807.1 AP003119.1 AP003128.1 AP003392.4 AP005062.1 AP005432.1 AP1M1 AP1S2 AP3B2 AP3D1 AP3S1 AP3S2 AP4B1 AP4M1 APBB3 APC APEH APLF
APLP1 APOBEC3D APOC1P1 APOE APOH APOL3 APOL6 APOLTP APOO APP APP-DT APPL2 AQP3 AQP4 AQP6 AR ARAF ARAP1 ARB2A AREL1 ARF1 ARF3 ARFRP1 ARG2 ARGLU1
ARHGAP24 ARHGAP26 ARHGAP26-AS1 ARHGAP28 ARHGAP29 ARHGAP35 ARHGAP4 ARHGAP44 ARHGAP45 ARHGAP8 ARHGAP9 ARHGDIA ARHGEF10 ARHGEF10L ARHGEF12 ARHGEF2 ARHGEF25 ARHGEF28 ARHGEF3 ARHGEF37 ARHGEF38 ARHGEF40 ARHGEF6 ARHGEF7 ARHGEF9
ARID1A ARID1B ARID2 ARID3A ARID4A ARID4B ARIH1 ARIH2 ARK2N ARL14EPL ARL2BPP6 ARL3 ARL4A ARL5AP3 ARL6IP6 ARL8A ARMC5 ARMC6 ARMC8 ARMH1 ARMH3 ARMH4 ARNT ARPC1A ARPC1B
ARRDC1 ARRDC3 ARRDC3-AS1 ARSG ARTN ARV1 ARVCF ARX ASAH2B ASAP2 ASAP3 ASB13 ASF1B ASIC1 ASIC2 ASIC4 ASNS ASPG ASPH ASPRV1 ASS1 ASXL1 ATAD2 ATAD5 ATF1
ATF2 ATF3 ATF5 ATF6B ATF7IP2 ATG12 ATG13 ATG14 ATG16L2 ATG2A ATG4A ATG4C ATG4D ATG5 ATN1 ATOSA ATOSB ATP10B ATP11A ATP11B ATP13A1 ATP13A2 ATP1A1 ATP1B2 ATP23
ATP2A2 ATP2A3 ATP2B2-IT1 ATP2B3 ATP2B4 ATP2C1 ATP2C2 ATP4A ATP4B ATP5F1A ATP5F1B ATP5F1E ATP5MC2 ATP5MC3 ATP5MF ATP5PO ATP6V0A1 ATP6V0A4 ATP6V0B ATP6V0E2 ATP6V0E2-AS1 ATP6V1C2 ATP6V1D ATP6V1G2 ATP6V1G2-DDX39B
ATP8A1 ATP8B3 ATP8B4 ATP8B5P ATP9B ATPAF1 ATPSCKMT ATRX ATXN2 ATXN2L ATXN3 ATXN7L1 ATXN8OS AUP1 AURKA AURKAIP1 AUTS2 AVPR1A AVPR1B AVPR1B-DT AXDND1 AXIN2 AZGP1P2 B2M B3GALNT2
B3GALT5 B3GALT9 B3GNT2 B4GALT6 B9D1 BAALC BACE1 BAG1 BAIAP2L1 BAIAP3 BANF1 BANP BAP1 BASP1 BAZ2A BAZ2B BBC3 BBLN BBOX1 BBS4 BBS9 BBX BCAM BCAN-AS2 BCAP29
BCAR1 BCAR3 BCAT2 BCKDHB BCL10 BCL2L11 BCL2L14 BCL2L2 BCL2L2-PABPN1 BCL3 BCL6 BCL7B BCRP2 BCS1L BDNF BEAN1 BECN1 BEGAIN BEST1 BEST2 BET1 BEX3 BGLAP BHLHA15 BICDL1
BICDL2 BIK BIRC2 BIRC3 BIRC6 BISPR BLCAP BLM BLMH BLTP1 BLTP2 BLVRA BLVRB BLZF1 BMP3 BMP8B BMS1 BMS1P4 BMS1P4-AGAP5 BMX BNC2 BNIP3L BNIP5 BNIPL BOC
BOD1 BOLA1 BORCS7 BPHL BPIFA3 BPIFA4P BPNT1 BPTF BRAT1 BRD1 BRD10 BRD2 BRF1 BRF2 BRI3 BRI3BP BRINP2 BRINP3 BRME1 BROX BRPF1 BRWD1 BRWD1P3 BSCL2 BSN
BST2 BTBD19 BTBD2 BTBD3 BTBD9 BTK BTNL8 BUD23 BX322234.2 C11orf52 C11orf68 C11orf91 C11orf98P1 C12orf42 C12orf74 C13orf46 C14orf132 C15orf32 C15orf62 C16orf46 C17orf75 C18orf32 C19orf25 C19orf38 C19orf48P
C19orf85 C1GALT1 C1orf105 C1orf167 C1orf174 C1orf220 C1orf54 C1orf56 C1QBP C1QL2 C1QL3 C1QTNF1 C1QTNF6 C1R C1RL C21orf58 C2CD2L C2CD3 C2CD5 C2orf15 C2orf42 C2orf76 C3 C3orf38 C4orf36
C4orf50 C5 C5orf15 C5orf34 C6 C6orf132 C6orf136 C6orf15 C8B C8orf44 C8orf58 C9orf85 CA10 CA12 CA3 CA5B CAAP1 CAB39 CABIN1 CABYR CACNA1A CACNA1C-IT2 CACNA1E CACNA1G CACNA2D2
CACNA2D4 CACNB2 CACNB3 CACNB4 CACNG6 CACTIN CACUL1 CACYBPP3 CADM1 CADM4 CADPS CADPS2 CALB1 CALCA CALCOCO1 CALCOCO2 CALM1 CALML4 CALU CALY CAMK1G CAMK2B CAMK2G CAMKMT CAMTA1
CAP1 CAP1P2 CAPN1 CAPN10-DT CAPN2 CAPRIN2 CAPS2 CAPSL CAPSL-DT CAPZB CARD10 CARD8 CARD8-AS1 CARHSP1 CARHSP1-DT CARMIL2 CARNMT1 CARTPT CASC3 CASP3 CASP3P1 CASP4 CASP6 CASP8 CASP8AP2
CASP9 CAST CASTOR3P CAT CATIP CATSPERD CATSPERG CATSPERQ CAVIN2 CBARP CBFA2T3 CBFB CBLB CBR4 CBX8 CC2D1A CC2D1B CCAR1 CCAR2 CCBE1 CCDC102B CCDC107 CCDC112 CCDC12 CCDC121
CCDC134 CCDC138 CCDC140 CCDC141 CCDC150 CCDC157 CCDC159 CCDC163 CCDC170 CCDC18 CCDC190 CCDC191 CCDC192 CCDC196 CCDC197 CCDC3 CCDC30 CCDC33 CCDC33-AS1 CCDC38 CCDC39-AS1 CCDC40 CCDC42 CCDC47 CCDC54
CCDC57 CCDC59 CCDC6 CCDC77 CCDC80 CCDC86 CCDC88A CCDC88B CCDC88C CCDC9 CCDC90B CCDC91 CCDC97 CCL18 CCL20 CCL25 CCL3-AS1 CCM2 CCNC CCNG1P1 CCNJL CCNL1 CCNL2 CCNO-DT CCNQ
CCNT2 CCNYL1 CCNYL2 CCR5 CCS CCSAP CCT2 CCT3 CCT5 CCT6B CCZ1P1 CD22 CD24P5 CD276 CD300LD-AS1 CD46P1 CD5 CD53 CD5L CD63 CD63-AS1 CD68 CD80 CD81 CD9
CD96 CD99 CDC14A CDC14B CDC16 CDC20 CDC37 CDC37L1 CDC37L1-DT CDC42BPA CDC42EP1 CDC42EP3 CDC42EP4 CDC42SE2 CDC45 CDCA7L CDH15 CDH23 CDH24 CDH4 CDH9 CDHR3 CDIPT CDIPTOSP CDK13
CDK18 CDK20 CDK4 CDK5RAP1 CDKAL1 CDKL1 CDKL5 CDKN1A CDKN2C CDKN2D CDRT8 CDS1 CDSN CEACAM1 CEACAM16 CEACAM21 CEACAM7 CEBPE CEBPZOS CECR2 CEDORA CELA3A CELA3B CELF1 CELF6
CELSR3 CENPC CENPH CENPL CENPN CENPQ CENPT CENPVL3 CEP104 CEP112 CEP126 CEP131 CEP162 CEP170 CEP170B CEP192P1 CEP350 CEP41 CEP44 CEP68 CEP95 CERKL CEROX1 CERS3 CERS4
CERS5 CES3 CES4A CFAP119 CFAP157 CFAP20 CFAP221 CFAP251 CFAP298 CFAP298-TCP10L CFAP43 CFAP45 CFAP57 CFAP58 CFAP70 CFAP73 CFAP74 CFAP97D2 CFAP99 CFLAR CFLAR-AS1 CGGBP1 CGN CHAC1 CHAF1A
CHAT CHCHD3 CHCT1 CHD1 CHD1L CHD2 CHD5 CHD6 CHD8 CHD9 CHERP CHGA CHIA CHIC2 CHID1 CHML CHMP1B CHMP2A CHMP3 CHMP4C CHMP5 CHMP6 CHMP7 CHODL CHRAC1
CHRDL1 CHRM3 CHRNA1 CHRNA5 CHRNB1 CHRNE CHST11 CHST8 CHSY1 CHSY3 CHUK CIB1 CIB4 CIC CIDEB CIMAP2 CIMIP6 CINP CIRBP CIRBP-AS1 CIRSR CISD1 CIT CITED2 CITED4
CIZ1 CLCF1 CLCN2 CLCN6 CLCNKA CLDN3 CLDN4 CLDN8 CLIC1 CLIC3 CLIC4 CLIC5 CLINT1 CLIP1 CLK2 CLK3 CLN8 CLN8-AS1 CLP1 CLPTM1L CLSTN3 CLTB CLU CLUL1 CLVS1
CLYBL CMC1 CMC2 CMKLR1 CMTM8 CMTR1 CNDP1 CNDP2 CNGB1 CNIH3 CNIH3-AS2 CNN1 CNN3 CNNM3 CNOT1 CNOT10 CNP CNPY1 CNR2 CNTN2 CNTN5 CNTNAP2 COA1 COA4 COBL
COBLL1 COG4 COG7 COIL COL17A1 COL18A1 COL1A2 COL20A1 COL25A1 COL25A1-DT COL28A1 COL3A1 COL4A2 COL4A4 COL6A2 COL6A4P1 COL9A1 COL9A3 COLEC11 COLGALT2 COMMD1 COMMD10 COMMD9 COMT COPA
COPB1 COPB2 COPS2 COPS3 COPS7B COPS9 COPZ1 COQ10A COQ3 COQ5 COQ7 COQ8A COQ8B COQ9 CORO1A CORO1C CORO6 COX10 COX10-DT COX11 COX15 COX16 COX17 COX20 COX6A1
COX6A1P4 COX6A2 COX6B1 COX7A2L COXFA4L2 CPD CPEB1 CPEB3 CPED1 CPLANE2 CPLX2 CPM CPNE1 CPNE4 CPNE9 CPSF2 CPSF3 CPSF4 CPSF4L CPSF6 CPT1C CPVL CPZ CR1L CRACD
CRACDL CRADD CRAMP1 CRAT CRBN CREB3L1 CREB3L2-AS1 CREB3L4 CREB5 CREBBP CREBZF CRELD1 CREM CRIP2 CRIPTO CRISPLD2 CRLS1 CRMP1 CROCC CROCC2 CROCCP2 CROT CRPPA-AS1 CRTAP CRTC2
CRTC3 CRTC3-AS1 CRYAB CRYBB3 CRYBG2 CRYBG3 CRYGS CRYL1 CRYM CRYZL1 CS CSAD CSDE1 CSE1L CSE1L-DT CSF3R CSGALNACT1 CSK CSNK1A1 CSNK1D CSNK1E CSNK1G2 CSNK2A2 CSNK2B CSPP1
CSRNP3 CSRP1 CST6 CST9L CSTF1 CSTF2 CSTF2T CT55P2 CT62 CT75 CTBP1 CTBS CTDSP1 CTDSPL2 CTNNA1 CTNNA1-AS1 CTNNA2 CTNNB1 CTPS1 CTPS2 CTRB1 CTRL CTSB CTSH CTTN
CTXN1 CTXN3 CTXND2 CUEDC1 CUEDC2 CUL4A CUL4B CUL9 CWF19L2 CYB5B CYBC1 CYFIP1 CYFIP2 CYGB CYP19A1 CYP1B1-AS1 CYP2C19 CYP2C9 CYP2F1 CYP2G1P CYP2S1 CYP2T1P CYP2U1-AS1 CYP4A27P CYP4A44P
CYP4B1 CYP4F22 CYP4F8 CYP4V2 CYP4X1 CYP4Z2P CYP51A1 CYRIA CYRIB CYSLTR1 CYSTM1 CYTH1 CYTH2 DAB1 DAB1-AS1 DAB2 DAB2IP DANT2 DAPK1 DAPK2 DAPK3 DARS1 DARS1-AS1 DARS2 DAZAP1
DAZAP2 DBI DBNDD2 DCAF4 DCAF6 DCBLD1 DCDC2 DCDC2B DCLK3 DCN DCP2 DCTN4 DCTN6 DCTPP1 DDAH2 DDB1 DDB2 DDERMMAL DDIAS DDIT4L DDR1 DDX18 DDX23 DDX39A DDX39B
DDX3X DDX42 DDX46 DDX5 DDX54 DDX55 DDX56 DEAF1 DEDD DEDD2 DEFB123 DEFB124 DEGS1 DENND1A DENND2A DENND2B DENND2D DENND3 DENND5A DENND6A DENND6A-DT DENND6B DEPDC1 DERL1 DEUP1
DFFB DGAT1 DGCR8 DGKA DGKD DGKE DGKG DGLUCY DHCR7 DHCR7-DT DHDDS DHFR2 DHH-AS1 DHRS11 DHRS7B DHRS9 DHTKD1 DHX16 DHX30 DHX32 DHX37 DHX38 DHX58 DIAPH1 DIAPH3
DIO2-AS1 DIP2A DIP2A-IT1 DIP2B DIPK2A DIS3L DIS3L-AS1 DIS3L2 DIXDC1 DKC1 DKK1 DKK2 DKK3 DLAT DLEC1 DLEU1-AS1 DLEU2 DLG1 DLG2 DLG5 DLGAP2 DLL3 DLL4 DLX6 DMAC2
DMAP1 DMC1 DMGDH DMKN DMPK DMRTC2 DMTN DNA2 DNAAF3 DNAAF9 DNAH14 DNAH2 DNAH5-AS1 DNAH9 DNAI3 DNAI4 DNAI7 DNAJA1 DNAJA2 DNAJA4 DNAJB11 DNAJB12 DNAJB2 DNAJB4 DNAJB6
DNAJB7 DNAJB9 DNAJC10 DNAJC11 DNAJC14 DNAJC16 DNAJC18 DNAJC19 DNAJC21 DNAJC24 DNAJC25 DNAJC25-GNG10 DNAJC4 DNAJC5 DNAJC6 DNAJC7 DNAJC8 DNASE1 DNM2 DNMT1 DNMT3B DNPH1 DNTTIP2 DOC2A DOCK11
DOCK6 DOCK8 DOK4 DOLPP1 DONSON DOP1A DPAGT1 DPF1 DPH7 DPP3 DPP9 DPY19L2 DPY19L4 DPYD-AS1 DPYSL3 DR1 DRAP1 DRC12 DRC2 DRC3 DRC8 DRD2 DRG2 DSE DSEL-AS1
DSG2 DST DSTYK DTD1 DTNA DTWD1 DTX2 DTX4 DUS1L DUS2 DUSP12 DUSP16 DUSP18 DUSP22 DUSP26 DUSP5 DUSP6 DYNC1H1 DYNC1I1 DYNC1LI2 DYNC2I1 DYNC2I2 DYNLL1 DYRK1B DYRK2
DYRK4 DYSF DZIP1L E2F1 E2F5 E2F7 EAF2 EARS2 EBLN3P EBNA1BP2 ECE1 ECE1-AS1 ECE2 ECEL1 ECHDC2 ECI1 ECI2 ECSIT ECT2 EDA EDARADD EDEM2 EDF1 EDN2 EDRF1-DT
EED EEF1A1 EEF1A1P17 EEF1A1P21 EEF1A1P44 EEF1AKMT3 EEF1GP7 EEF2 EEF2K EEF2KMT EFCAB10 EFCAB12 EFCAB14 EFCAB5 EFCAB7 EFHC1 EFL1 EFNA4 EFNA4-EFNA3 EFNA5 EFR3B EFTUD2 EGFLAM-AS1 EGLN2 EGR3
EHD1 EHF EHMT1 EHMT2 EID2B EIF1 EIF1AD EIF2AK2 EIF2AK3 EIF2AK3-DT EIF2AK4 EIF2B1 EIF2B3 EIF2B4 EIF2B5 EIF2D EIF2S1 EIF2S2 EIF2S3 EIF3D EIF3F EIF3I EIF3KP2 EIF3L EIF3M
EIF4A2 EIF4E3 EIF4EBP2 EIF4ENIF1 EIF4G1 EIF4G2 EIF5 ELAPOR2 ELAVL1 ELF1 ELK3 ELL ELL2 ELL3 ELMO1 ELMO2 ELMOD2 ELMOD3 ELN ELOVL1 ELOVL2-AS1 ELOVL7 ELP2 ELP3 ELP4
ELP5 ELSPBP1 EMB EMC1 EMC1-AS1 EMC10 EMC4 EME2 EML1 EML2 EML2-AS1 EML3 EML6 EMP3 EMX1 EMX2 EMX2OS ENDOD1 ENDOV ENKUR ENO1 ENO1-AS1 ENO2 ENO3 ENOSF1
ENPP3 ENPP7 ENSG00000004866 ENSG00000100101 ENSG00000103832 ENSG00000105793 ENSG00000124224 ENSG00000130703 ENSG00000133961 ENSG00000139656 ENSG00000140650 ENSG00000145075 ENSG00000145391 ENSG00000146147 ENSG00000154874 ENSG00000156273 ENSG00000159216 ENSG00000163156 ENSG00000164053 ENSG00000165121 ENSG00000166104 ENSG00000166272 ENSG00000168852 ENSG00000171714 ENSG00000172014
ENSG00000173366 ENSG00000173867 ENSG00000174840 ENSG00000175741 ENSG00000176222 ENSG00000176289 ENSG00000176700 ENSG00000177337 ENSG00000178636 ENSG00000180071 ENSG00000182621 ENSG00000183929 ENSG00000184012 ENSG00000186184 ENSG00000186301 ENSG00000186369 ENSG00000186854 ENSG00000187812 ENSG00000196114 ENSG00000196826 ENSG00000196951 ENSG00000197912 ENSG00000197943 ENSG00000200084 ENSG00000201474
ENSG00000203804 ENSG00000204060 ENSG00000204121 ENSG00000204188 ENSG00000204528 ENSG00000204709 ENSG00000204860 ENSG00000204894 ENSG00000205464 ENSG00000205488 ENSG00000205622 ENSG00000206145 ENSG00000206702 ENSG00000206828 ENSG00000211673 ENSG00000212371 ENSG00000213076 ENSG00000213486 ENSG00000213513 ENSG00000213601 ENSG00000213770 ENSG00000213877 ENSG00000213904 ENSG00000214433 ENSG00000214465
ENSG00000214684 ENSG00000214881 ENSG00000214900 ENSG00000215105 ENSG00000215154 ENSG00000215380 ENSG00000215878 ENSG00000216331 ENSG00000216347 ENSG00000216364 ENSG00000216378 ENSG00000216519 ENSG00000217488 ENSG00000217539 ENSG00000217566 ENSG00000217643 ENSG00000217801 ENSG00000217878 ENSG00000218283 ENSG00000218350 ENSG00000218537 ENSG00000219608 ENSG00000220326 ENSG00000220748 ENSG00000222005
ENSG00000222744 ENSG00000223403 ENSG00000223478 ENSG00000223653 ENSG00000223734 ENSG00000223741 ENSG00000223749 ENSG00000223768 ENSG00000223774 ENSG00000223791 ENSG00000223812 ENSG00000223813 ENSG00000223815 ENSG00000223843 ENSG00000223910 ENSG00000223935 ENSG00000224032 ENSG00000224078 ENSG00000224079 ENSG00000224157 ENSG00000224188 ENSG00000224195 ENSG00000224232 ENSG00000224235 ENSG00000224256
ENSG00000224295 ENSG00000224312 ENSG00000224321 ENSG00000224436 ENSG00000224465 ENSG00000224543 ENSG00000224614 ENSG00000224616 ENSG00000224906 ENSG00000224911 ENSG00000224963 ENSG00000224993 ENSG00000225205 ENSG00000225216 ENSG00000225234 ENSG00000225275 ENSG00000225401 ENSG00000225427 ENSG00000225447 ENSG00000225463 ENSG00000225473 ENSG00000225511 ENSG00000225513 ENSG00000225678 ENSG00000225711
ENSG00000225730 ENSG00000225746 ENSG00000225760 ENSG00000225975 ENSG00000226046 ENSG00000226133 ENSG00000226314 ENSG00000226370 ENSG00000226390 ENSG00000226394 ENSG00000226419 ENSG00000226472 ENSG00000226520 ENSG00000226683 ENSG00000226853 ENSG00000226864 ENSG00000226968 ENSG00000226987 ENSG00000227028 ENSG00000227097 ENSG00000227176 ENSG00000227201 ENSG00000227243 ENSG00000227307 ENSG00000227370
ENSG00000227406 ENSG00000227438 ENSG00000227492 ENSG00000227505 ENSG00000227540 ENSG00000227663 ENSG00000227710 ENSG00000227722 ENSG00000227959 ENSG00000228050 ENSG00000228055 ENSG00000228065 ENSG00000228201 ENSG00000228261 ENSG00000228327 ENSG00000228350 ENSG00000228380 ENSG00000228404 ENSG00000228426 ENSG00000228450 ENSG00000228572 ENSG00000228616 ENSG00000228750 ENSG00000228751 ENSG00000228782
ENSG00000228791 ENSG00000228903 ENSG00000228933 ENSG00000228962 ENSG00000229007 ENSG00000229097 ENSG00000229167 ENSG00000229276 ENSG00000229299 ENSG00000229365 ENSG00000229473 ENSG00000229593 ENSG00000229666 ENSG00000229766 ENSG00000229827 ENSG00000229932 ENSG00000229948 ENSG00000229999 ENSG00000230005 ENSG00000230021 ENSG00000230035 ENSG00000230124 ENSG00000230157 ENSG00000230165 ENSG00000230212
ENSG00000230258 ENSG00000230310 ENSG00000230312 ENSG00000230373 ENSG00000230415 ENSG00000230457 ENSG00000230551 ENSG00000230658 ENSG00000230866 ENSG00000230953 ENSG00000231031 ENSG00000231095 ENSG00000231371 ENSG00000231381 ENSG00000231424 ENSG00000231441 ENSG00000231467 ENSG00000231613 ENSG00000231655 ENSG00000231707 ENSG00000231743 ENSG00000231793 ENSG00000231933 ENSG00000232022 ENSG00000232081
ENSG00000232136 ENSG00000232298 ENSG00000232352 ENSG00000232354 ENSG00000232412 ENSG00000232446 ENSG00000232497 ENSG00000232518 ENSG00000232603 ENSG00000232633 ENSG00000232696 ENSG00000232756 ENSG00000232848 ENSG00000232874 ENSG00000232909 ENSG00000232912 ENSG00000232959 ENSG00000233268 ENSG00000233492 ENSG00000233609 ENSG00000233613 ENSG00000233661 ENSG00000233665 ENSG00000233730 ENSG00000233766
ENSG00000234017 ENSG00000234061 ENSG00000234177 ENSG00000234323 ENSG00000234336 ENSG00000234460 ENSG00000234476 ENSG00000234494 ENSG00000234534 ENSG00000234564 ENSG00000234570 ENSG00000234575 ENSG00000234678 ENSG00000234695 ENSG00000234721 ENSG00000234983 ENSG00000235052 ENSG00000235159 ENSG00000235166 ENSG00000235182 ENSG00000235200 ENSG00000235214 ENSG00000235237 ENSG00000235432 ENSG00000235501
ENSG00000235550 ENSG00000235733 ENSG00000235848 ENSG00000235879 ENSG00000236008 ENSG00000236054 ENSG00000236056 ENSG00000236244 ENSG00000236246 ENSG00000236269 ENSG00000236405 ENSG00000236473 ENSG00000236519 ENSG00000236533 ENSG00000236714 ENSG00000236777 ENSG00000236890 ENSG00000236942 ENSG00000237021 ENSG00000237072 ENSG00000237092 ENSG00000237160 ENSG00000237212 ENSG00000237259 ENSG00000237265
ENSG00000237276 ENSG00000237380 ENSG00000237383 ENSG00000237456 ENSG00000237637 ENSG00000237757 ENSG00000237784 ENSG00000237806 ENSG00000237863 ENSG00000237939 ENSG00000237945 ENSG00000237980 ENSG00000238132 ENSG00000238141 ENSG00000238166 ENSG00000238168 ENSG00000238221 ENSG00000239112 ENSG00000239203 ENSG00000239218 ENSG00000239332 ENSG00000239503 ENSG00000239523 ENSG00000240338 ENSG00000241489
